Organism: Homo sapiens
Source: Harmonizome dataset DisGeNET Gene-Disease Associations
Set type: disease
Association: gene-disease associations curated from genetic association studies
Measurement: genetic association by data aggregation from genome-wide association and other genetic association studies

Genes (14):
DCLK3, CALCRL, RHO, TTLL12, TNF, HSPB1, TGFB2, CXCL10, MFRP, C1QTNF5, CCL2, SFRP1, CHM, ACKR5

Gene set: Acute Angle-Closure Glaucoma
Link: https://www.disgenet.org/browser/0/1/0/C0154946
